receptor recycling
Gallus gallus, Gene Ontology annotations

The process that results in the return of receptor molecules to an active state and an active cellular location after they have been stimulated by a ligand. An active state is when the receptor is ready to receive a signal.

Identifier: GO:0001881
Parent terms: is a receptor metabolic process
Child terms with annotated genes: protein import into peroxisome matrix, receptor recycling (5); insulin receptor recycling (3)
Aspect: biological process
Evidence codes: IBA biological aspect of ancestor; IEA electronic annotation

Genes annotated directly (6):
- EHD3 (EH domain containing 3): involved in, IEA
- SNX17 (sorting nexin 17): involved in, IBA
- ARFGEF2 (ADP ribosylation factor guanine nucleotide exchange factor 2): involved in, IEA
- LMTK2 (lemur tyrosine kinase 2): involved in, IEA
- HMP19 (HMP19 protein): involved in, IBA
- SNX16 (sorting nexin 16): involved in, IBA

Genes annotated directly: involved in, IBA; IEA (4):
NSG1, PHETA1, PHETA2, SNX27

Further genes annotated to more specific terms (8):
- PEX12 (peroxisomal biogenesis factor 12)
- PEX10 (peroxisomal biogenesis factor 10)
- PTPN1 (protein tyrosine phosphatase non-receptor type 1)
- PEX1 (peroxisomal biogenesis factor 1)
- PEX5 (peroxisomal biogenesis factor 5)
- PEX6 (peroxisomal biogenesis factor 6)
- SORL1 (sortilin related receptor 1)
- CTSD (cathepsin D)
